Organism: Gallus gallus
Source: Gene Ontology annotations
Aspect: molecular function
Evidence codes: IBA biological aspect of ancestor; IEA electronic annotation

Genes annotated directly (1):
- SASH1 (SAM and SH3 domain containing 1): enables, IBA; IEA

Genes annotated directly: enables, IEA (6):
DAB2IP, MARVELD3, PPEF2, ROR2, STK38, TCF3

GO term: mitogen-activated protein kinase kinase kinase binding
Binding to a mitogen-activated protein kinase kinase kinase, a protein that can phosphorylate a MAP kinase kinase.
Identifier: GO:0031435
Synonyms: MAPKKK binding
Parent terms: is a protein kinase binding
